Disease: SPONDYLOEPIMETAPHYSEAL DYSPLASIA, DI ROCCO TYPE
Species: Rattus norvegicus
Database: Rat Genome Database disease ontology annotations
Description: A disease characterized by short stature, joint pain, and genu varum, as well as SEMD involving primarily the hips but also affecting the wrists, hands, knees, and ankles.
Identifier: DOID:9002016
Synonyms: SEMDDR; spondyloepimetaphyseal dysplasia of the Di Rocco type
Parent terms: is a spondyloepimetaphyseal dysplasia
Evidence codes: ISO sequence orthology

Genes annotated directly (1):
- Ufsp2 (UFM1-specific peptidase 2): ISO from OMIM; ISO from ClinVar PMID:21228277
